Gene list: WP_4P16_3_COPY_NUMBER_VARIATION
Species: Homo sapiens
Database: MSigDB 2026.2.Hs, WikiPathways
Description: 4p16 3 copy number variation
Exact source: WP5365

Members (32):
- POLN (DNA polymerase nu)
- TACC3 (transforming acidic coiled-coil containing protein 3)
- NELFA (negative elongation factor complex member A)
- NELFCD (negative elongation factor complex member C/D)
- BCS1L (BCS1 ubiquinol-cytochrome c reductase complex chaperone)
- MIR943 (microRNA 943)
- MAPK1 (mitogen-activated protein kinase 1)
- FAM53A (family with sequence similarity 53 member A)
- FRS2 (fibroblast growth factor receptor substrate 2)
- CLTCL1 (clathrin heavy chain like 1)
- LETM1 (leucine zipper and EF-hand containing transmembrane protein 1)
- FGF2 (fibroblast growth factor 2)
- NSD2 (nuclear receptor binding SET domain protein 2)
- GRB2 (growth factor receptor bound protein 2)
- SOS1 (SOS Ras/Rac guanine nucleotide exchange factor 1)
- NELFB (negative elongation factor complex member B)
- PLCG1 (phospholipase C gamma 1)
- UBE2J2 (ubiquitin conjugating enzyme E2 J2)
- SCARNA22 (small Cajal body-specific RNA 22)
- TMEM129 (transmembrane protein 129, E3 ubiquitin ligase)
- CKAP5 (cytoskeleton associated protein 5)
- FGFR3 (fibroblast growth factor receptor 3)
- GAB1 (GRB2 associated binding protein 1)
- ERI1 (exoribonuclease 1)
- SLBP (stem-loop histone mRNA binding protein)
- NELFE (negative elongation factor complex member E)
- NICOL1 (NELL2 interacting cell ontogeny regulator 1)
- CBL (Cbl proto-oncogene)
- MAPK3 (mitogen-activated protein kinase 3)
- H3-3A (H3.3 histone A)
- ASPNAT (aspartate N-acetyltransferase)
- PIK3R1 (phosphoinositide-3-kinase regulatory subunit 1)
